mmu-miR-488-3p
Mus musculus, DIANA-TarBase v9

Targets supported by HITS-CLIP (6):
- Adnp (activity-dependent neuroprotective protein)
- Gm20716 (predicted gene 20716)
- Zfr (zinc finger RNA binding protein)
- Eif3b (eukaryotic translation initiation factor 3, subunit B)
- Huwe1 (HECT, UBA and WWE domain containing 1)
- Tom1l2 (target of myb1-like 2 (chicken))
